# TG(16:1(9Z)/20:3n6/22:2(13Z,16Z))

Organism: Homo sapiens
Source: Harmonizome dataset HMDB Metabolites of Enzymes
Set type: metabolite
Association: protein-metabolite associations by manual literature curation
Measurement: association by literature curation

Genes (34):
APOA1 APOA4 APOA5 APOB APOC3 APOE CD36 CEL CES1 CETP CPT1A CPT1B CPT2 DGAT1 DGAT2 LIPA LIPC LIPE LIPF LIPG LPL MGLL MOGAT1 MOGAT2 MOGAT3
MTTP P4HB PLB1 PNLIP PNLIPRP1 PNLIPRP2 PNPLA3 PNPLA4 SLC27A1

Link: http://www.hmdb.ca/metabolites/HMDB48821
